# modification-dependent protein catabolic process (GO:0019941)

Organism: Drosophila melanogaster
Source: FlyEnrichr library GO Biological Process 2018
Set type: genes annotated to a Gene Ontology biological process

Genes (70):
ari-1, Bruce, Cbl, CG10254, CG10862, CG11700, CG12362, CG14739, CG17030, CG18605, CG2681, CG33144, CG40045, CG4238, CG7656, CG8188, CSN3, ctrip, Cul4, Diap1, Diap2, eff, faf, Fbw5, Fbxl4,
Herc4, morgue, Nedd8, not, Npl4, park, PI31, pic, Pink1, POSH, Rnf11, Rnf146, RpL40, Rpn12, Rpn12R, Rpn13, Rpn13R, Rpn3, Rpn6, Rpn9, RpS27A, sina, SkpA, SkpB, SkpC,
SkpD, SkpE, SkpF, Smurf, snama, TER94, Topors, Uba1, Ubc10, Ubc6, Ubc7, Ubc84D, Ubc87F, UbcE2H, Ube3a, Ubi-p5E, Ubi-p63E, Uch-L5R, Ufd1, Ufd4
